SPAG11A (Homo sapiens): relations recorded in curated interaction databases

SPAG11A interacts with FAM118B (BioGRID) [PMID 33961781]; HSPA5 (BioGRID) [PMID 33961781]; ITGAV (BioGRID) [PMID 33961781]; MAEA (BioGRID) [PMID 33961781]; MANBA (BioGRID) [PMID 33961781]; MKLN1 (BioGRID) [PMID 33961781]; SEL1L (BioGRID) [PMID 33961781]; TTC23 (BioGRID) [PMID 32296183]; UBQLN2 (BioGRID) [PMID 32296183]; UBR1 (BioGRID) [PMID 33961781]; WDR26 (BioGRID) [PMID 33961781]; ZMYND19 (BioGRID) [PMID 33961781].